DISEASES Experimental Gene-Disease Association Evidence Scores
Organism: Homo sapiens
Source: Harmonizome
disease gene evidence scores by integrating experimental data (GWAS)

## periodontal disease
Genes: GLT6D1, NPY, ADGRE1

## pancreas disease
An endocrine system disease that is located_in the pancreas. (Human Disease Ontology, DOID_26)
Genes: MORC4, TRBC1, PWWP3B, MTPAP, SAMD12

## microcytic anemia
OMIM mapping confirmed by DO. [SN]. (Human Disease Ontology, DOID_11252)
Genes: TF, HFE, TMPRSS6

## uterine cancer
A female reproductive organ cancer that is located_in the uterus. (Human Disease Ontology, DOID_363)
Genes: HNF1B, SFPQ

## lung carcinoma
A lung cancer that has_material_basis_in abnormally proliferating cells derives_from epithelial cells and is located_in the lungs and has_symptom cough and has_symptom chest discomfort or pain and has_symptom weight loss and has_symptom hemoptysis. (Human Disease Ontology, DOID_3905)
Genes: PLCB1, C8orf34

## endometrial cancer
A uterine cancer that is located_in tissues lining the uterus. (Human Disease Ontology, DOID_1380)
Genes: HNF1B, SFPQ

## learning disability
A specific developmental disorder that involves difficulty in scholastic skills such as reading, writing, spelling, reasoning, recalling and/or organizing information resulting from the brain's inability to receive and process information. (Human Disease Ontology, DOID_8927)
Genes: PCSK6, CTSO, GLRX3

## myeloid leukemia
A leukemia that is located_in myeloid tissue. (Human Disease Ontology, DOID_8692)
Genes: WSB1, CCDC170

## pulmonary fibrosis
Genes: TERT

## thyroid cancer
An endocrine gland cancer located_in the thryoid gland located in the neck below the thyroid cartilage. (Human Disease Ontology, DOID_1781)
Genes: FOXE1, DIRC3, NRG1, MBIP, PLA2G5

## cholangitis
A bile duct disease that is an inflammation of the bile duct. (Human Disease Ontology, DOID_9446)
Genes: MST1, BCL2L11

## pulmonary emphysema
Genes: BICD1, ADARB2, TMEM72

## leukopenia
decrease in no. of leukocytes (Experimental Factor Ontology, EFO_0004233)
Genes: MCPH1, ALPK1

## biliary atresia
A cholestasis characterized by blockage of the ducts that carry bile from the liver to the gallbladder. (Human Disease Ontology, DOID_13608)
Genes: UBL3, CALCOCO1

## amyloidosis
An acquired metabolic disease that involves abnormal deposited of amyloid proteins in organs and/or tissues. (Human Disease Ontology, DOID_9120)
Genes: ST13P5, HPS5, LDHA

## cystic fibrosis
An autosomal recessive disease that is characterized by the buildup of thick, sticky mucus that can damage many organs. (Human Disease Ontology, DOID_1485)
Genes: APIP, AGTR2, AHRR, IFRD1, SLC8A3

## sexual dysfunction
Genes: ROBO1, ALCAM, PDK1, PHACTR2, DCLK3, F13B

## osteonecrosis
Death of a bone or part of a bone, either atraumatic or posttraumatic. (Experimental Factor Ontology, EFO_0004259)
Genes: CYP2C8

## leukocyte disease
Genes: MCPH1, ALPK1

## kidney failure
A kidney disease characterized by the failure of the kidneys to adequately filter waste products from the blood. (Human Disease Ontology, DOID_1074)
Genes: APOL2

## drug-induced hepatitis
Genes: HLA-G

## nephrolithiasis
Formation of stones in the KIDNEY. (Experimental Factor Ontology, EFO_0004253)
Genes: AQP1, CLDN14, RGS14, DGKH, CHAF1B

## penile disease
Genes: ROBO1, ALCAM, PDK1, PHACTR2, DCLK3, F13B

## azoospermia
A condition of suboptimal concentration of SPERMATOZOA in the ejaculated SEMEN to ensure successful FERTILIZATION of an OVUM. In humans, oligospermia is defined as a sperm count below 20 million per milliliter semen. (Experimental Factor Ontology, EFO_0000279)
Genes: PLCH2, PRMT6

## dystonia
Genes: DPP6

## moyamoya disease
A cerebral arterial disease characterized by constriction of certain arteries at the base of the brain. Blood flow is blocked by the constriction and also by blood clots. (Human Disease Ontology, DOID_13099)
Genes: RNF213

## hypospadias
A physical disorder characterized by an abnormally placed urethral opening on the underside of the penis or on the perineum. (Human Disease Ontology, DOID_10892)
Genes: CCNB3

## thalassemia
OMIM mapping confirmed by DO. [LS]. (Human Disease Ontology, DOID_10241)
Genes: HBG1, HBS1L, BCL11A

## sarcoidosis
A hypersensitivity reaction type IV disease characterized by the growth of collections of inflammatory cells (granulomas) in multiple organs. (Human Disease Ontology, DOID_11335)
Genes: CCDC88B, ANXA11, KCTD12, GRIK4, PPTC7

## hepatitis
Genes: HLA-G

